FOXB1 (forkhead box B1)
Homo sapiens, ChEA3 tissue library, urinary

Content: genes co-expressed with the factor in samples of this tissue

Co-expressed genes (300):
LRFN1, MAPK8IP2, HMX1, ISL2, SP9, INSM1, SMIM45, ZNF703, URB2, ZNF282, EPHA8, TLX3, FOXO3B, ZNF598, MNX1, UTF1, CERS1, GBX2, RBM20, FZD9, LRP3, ZNF574, DPF1, RPL4P5, ATP1A3,
PRRC2A, MBD3, HASPIN, EN2, FKBP4P6, NBPF17P, PRR18, AC002069.5, ADIPOR1P2, GBP1P1, CTD-2033A16.2, EIF4A1P7, PKNOX2, CASKIN1, CTB-33G10.1, ESRRAP1, ATF4P4, BCOR, EEF1A1P2, SLC25A1P3, KRT18P17, KIF26A, ZNF536, NKX2-4, TUBBP1,
GJD2, GNG13, RNPS1P1, ARHGDIA, NXT1P1, RP11-2C24.5, SCAF1, PKD1P6, CEP57L1P1, NPM1P14, TLX1, JPH3, RPL7AP73, DNAJB5P1, AC009299.5, RP11-578F21.10, YY1, LINC02693, AJM1, BICC1, GSC2, NPTX1, AC037459.4, MAZ, ZNF807P,
ZC3H4, RP11-424C20.2, KSR1P1, HMGB1P48, LMTK1, CNNM1, FAM90A14, AC006538.4, AC003006.7, RP11-710M11.1, SETD1A, ZIC2, DLX4, NKX2-5, FSCN1P1, FEM1AP2, FBXL19, MAP3K10, DHX37, IGF2BP1, GEMIN4, FOXI3, RP11-90H3.1, SLC35F1, RP11-227D13.2,
RPS2P52, RP5-1107A17.2, HNRNPFP1, SDK2, TIGD5, EDC3, CAPN15, PBX2P1, ESPL1, SPEN, RP11-41L14.1, XRCC3, BCORL1, ACTBP8, TBPL2, HCFC1, LBX1, ZNF142, TBL3, FCGR2A, DUS3L, P2RY11, METTL8P1, CDT1, PELP1,
TLE3, CTU1, RP11-627K11.1, SKI, BSN, POLD1, NOC2L, PRPF8, RPL7P54, AP000354.2, FOXD1, MKNK2P1, ADAM11, GTPBP3, HSPA8P8, RPS2P45, RPL5P7, MYBBP1A, CDC42SE1, NKX3-2, MIEF1, NTN3, AC002310.13, XRCC6P2, AC093698.1,
SOCS7, RP11-296L22.7, MDC1, DHX30, ACTG1P16, RP3-469D22.1, SCAND3, FAM90A8, RP6-186E3.1, RASL10B, SEPTIN7P4, HRK, RP11-274J15.2, DLX2, RP11-296P7.4, RP11-166J5.1, RP11-552E4.2, FEV, NHP2P2, GAPDHP2, RPL27AP5, RP1-309K20.6, SEPTIN7P5, CHCHD2P6, ZFP64P1,
TWNK, RGS9BP, GATA4, RP5-1128N12.2, CTD-2571E19.3, TUBB8P4, PRELID3BP6, RPSAP10, BCLAF1P1, PARP1P1, POM121L8P, POM121L3P, E2F1, AL050303.12, GATA6, KCNB2, NLE1, RPS26P28, UBL4B, RP11-356O22.4, DHX34, RP11-395C17.1, TAF5L, FOXG1, E2F2,
RAB39A, KDM5C, HMGB2P1, KMT2B, NUTF2P8, ACTMAP, PHB1P11, AMH, NF1P5, FASTK, HNRNPCL3, LPCAT2BP, RP11-476M19.1, FRMD8P1, KCNC1, WBP1LP6, FAM90A5, PPP1R26P1, RSPH6A, PFAS, VRK3, PIEZO1P2, ZNF646, RP11-261C10.8, EEF1A1P8,
KRT18P42, BRSK2, RP11-713C19.2, FEM1AP1, DDX54, FAM90A9, ZNF687, GBX1, CCT6P4, EEF1GP5, HOMER2P2, ZXDA, SENP3, TNRC18P3, GPR27, CSK, RP5-827C21.1, ERICH3, RPS2P6, FRG2EP, PRR7, SUV39H1, RPL9P18, RP11-125H8.1, RP11-496I2.4,
TCAF1P1, HIC2, RPSAP46, RP11-6K23.1, AC098826.4, KCNJ18, TICRR, ZNF689, NBPF13P, DNAAF5, CBX6, RP3-347M6.2, BHLHA9, FBXL14, REEP2, LRRC47, ADAT3, NOXO1, RPL21P127, PRR12, TCOF1, RBM42, ANP32D, CTD-2375G15.1, CCDC166,
CDX2, SETD1B, TRIM9, RP11-533F5.2, UBE2O, TEX22, RP11-561B11.1, RP11-377D9.1, HSP90AA2P, B3GALT6, RP11-83J16.1, JPH1, CHERP, SLAIN1, ATP5F1AP3, HERC2P10, KIF4B, RP5-837M10.1, PHB1P3, H2AC3P, SMG8, RP11-278L15.6, ADNP2, ALG1L14P, AC090958.1
